Gene set: PMC3419980-leu201249x2.xls-RUNX1-ETO siRE ChIPSeq Peaks Ge-Gene Name RUNX1
Species: Homo sapiens
Database: Enrichr library Rummagene transcription factors
Study: PMC3419980
Set type: gene sets mined from supplementary tables of open-access papers
Resource: https://rummagene.com/

Genes (1267):
RPS5, SLC25A33, LST1, SLC7A10, MAST2, CNTN5, TBC1D7, AZGP1, HSPA13, DAPP1, OBSCN, ZFAT, FAM25C, MIA2, GNA12, DYNAP, ZNF836, HMBOX1, FAM131B, TGFBR2, OR4C45, PXDN, EEF1A1, CACNG5, ERICH1,
APCDD1, SLC12A7, CMC1, PMF1, CWC22, SESTD1, FBXO33, SMOC2, EPPK1, CASP2, RAB20, GRIK2, ATP11A, ERBIN, DPP6, STARD3, SLC25A4, SLC2A12, FBLN2, BEND5, SHROOM3, CDH3, MAP3K3, SIGLEC16, FGFRL1,
KCNJ2, TFF3, ACO1, EXO1, FNDC1, GFRA2, ITGB1, LAPTM5, FEM1B, CTAGE1, ARL6IP6, ZIC5, DNAJC1, DTNBP1, MYL12B, PPP1R26, DNAAF1, KLF2, ZNF605, TRIM51G, KLHDC4, NFKB2, RBFOX3, GPAM, SP1,
TBC1D5, PTTG2, XKR4, ANGPTL7, AMY1C, TRIM49B, PMEPA1, ATP1A3, NDUFA8, TRAF2, ARRDC3, MAGI1, UCN3, NSMCE4A, PLCB1, PPCDC, HSPA4, BCHE, NAALADL2, AMY1B, TUBB2A, SH3RF3, MYOM3, CYB5A, DCTD,
GOT2, LGALS3BP, CIDEC, MYL12A, CUL9, UVSSA, CYP11B2, MYT1L, MTPN, TMEM9B, RAB4A, PMAIP1, TRAPPC9, RHPN2, GFAP, RAG2, PSMG4, GPR107, SDK1, ACTN1, ARG1, INTS4, MYOM2, NEBL, MATN1,
ATF3, DOK5, TRAF1, STIM2, ATP2B4, SOCS6, PRR5, ARHGAP15, CHAT, RNF213, GALNT6, DIDO1, CD276, FAM90A12, ADCK1, IL3, VAPA, CHST6, FAM90A7, OR4E2, UNC5A, CYTL1, CTCFL, NFE2, RAB11A,
CTAGE9, VXN, U2AF1, SQOR, OR52L1, NOL11, MYOF, CIBAR2, AMY1A, SYNDIG1, HNMT, KCNQ1, CDH20, PFKFB4, SCX, KPNA3, DNMT3A, FKBP10, SEMA5A, GALNT17, APBA2, FURIN, GLRX3, DLGAP1, IGSF9B,
C1QTNF3, UBTD1, GYPC, COMMD8, CSRNP1, MTCL1, TEKT4, SPOCK3, DDX54, ZFP14, WDR91, TRIB2, SNRPG, ARL9, MPG, NPY, SEL1L, MUSK, TAF1B, FBXO46, FER1L6, ANKRD27, UNC5C, ITGA9, PDRG1,
AKR1A1, IGSF5, ABCA1, USP17L24, SLF2, DONSON, COBL, ZFP41, CASR, PREP, TSN, RTN1, GCSH, SP3, TTPA, STYX, TRAPPC11, SORL1, TOX3, MANEA, TEX36, ADGRL4, RRAGC, PIAS1, ZNF841,
NPTX2, CD40, HCN1, DENND2D, PITRM1, ABCA8, RNF144B, ORM2, MT4, CTSC, CCL27, C2CD5, PAXBP1, BPNT2, FYN, RAB7A, PEX5L, LRFN5, FGF18, CASP8, RPL22L1, DSP, CEMIP, RENBP, INHBB,
GSAP, USP17L19, SLC6A7, PPM1D, ATP10A, VILL, GDI2, UNC93A, ZEB2, FITM2, TLR7, HFM1, HEXIM2, TBC1D32, ZBTB8B, TRPM6, FAM171A1, FLVCR1, TSPAN9, ZFYVE28, ABI3BP, CTSL, LRRC4C, DUSP26, DMBT1,
SLC38A6, ACTRT2, RPL38, CPEB2, PACRG, CD83, GPD1L, CCDC80, ALG10, TUT7, WTIP, FAM90A24, ALLC, KAZALD1, HSBP1, ZBTB2, PLS3, P2RY14, MDGA1, STAB1, DNAJB6, ARHGEF16, KCTD12, DACT1, CCL15,
REV1, DPYSL2, AGAP1, CDH22, ADAM2, DNAH7, HNRNPL, MMP15, SRBD1, BBX, AEBP2, FOXD2, FAT3, LRGUK, PRIMA1, UTS2R, AKR1C3, NTPCR, BCL11B, SLC4A1, SLITRK6, NEURL1B, DACH1, NR3C2, MEIS1,
MMS22L, FAM90A9, LMX1B, ANXA6, FAM174A, TESC, CFAP58, CUX2, TNN, SHANK2, ASZ1, KIF4A, FLRT3, MANF, NARS2, C2CD4C, CDK5RAP2, NTM, AFF3, SGMS2, TIGAR, PCDH18, FHOD3, BEGAIN, CARTPT,
NAPG, CYP46A1, PFKP, FAM90A16, STXBP4, SOCS1, MTRR, FAM135B, CCDC8, OR2AK2, OR5C1, L3MBTL4, MTMR7, TMSB10, TAF4, AGTRAP, INTU, FASN, PHF8, KCNC3, HIVEP3, DIPK2A, YAE1, TAFA3, LRRC74A,
DAPK2, SNX30, AMD1, ADAMTS12, KCNQ5, CSF2, SCRN1, ADCY8, COPRS, FAM193A, COX18, RSAD2, SRRM4, SH2B2, TRIM77, RHOU, TBX20, TCF4, LRMDA, PCDHB8, DGUOK, USP17L13, TBC1D9B, CCND3, PCGF6,
HELZ2, CHMP1B, STK35, FAM90A18, MROH1, ELAVL1, NPHP4, GPC1, ANKFN1, PCDHB13, TASOR, GHSR, RBBP8, CBFA2T3, PSTPIP1, PTTG3P, DRD5, OLIG2, HABP4, PLG, HELT, GZMB, ADCY7, ATP6V0D1, MMEL1,
OLFM1, TCOF1, MYO1A, FAM25G, AMY2A, ASAP1, PANX3, EIPR1, TRIM64, TRIM43B, FGD3, MTERF1, SNX29P2, GLT1D1, ATP9B, ZZZ3, TTN, GNAL, CLDN19, IER5, AATF, BASP1, NUAK2, MAP1LC3A, HHAT,
CCDC68, IPO5, CCNG1, MSL2, MECOM, UBA6, DPF3, USP17L22, CDYL, DDHD2, PPP1R42, DLL4, ABCG1, C1QL3, FOXO3, TBC1D2, NAGPA, GRB10, GRID1, FAM90A17, MTRES1, ZPBP, TNP1, IRF4, SLC5A4,
GALR1, USP17L20, GLCCI1, MED15, TMCO4, USP17L27, SNRPGP15, BMP7, BAHCC1, TPD52, FAM90A5, PTPRU, CEP68, NSUN6, ZFPM2, SIGLEC10, H2AC8, WDR48, KCNN3, PIEZO2, TTC1, ZNF607, IP6K3, NUP153, CA8,
VWA2, SETD4, SLC4A10, DUSP6, SIRT1, BTN2A3P, MATCAP2, SLCO2B1, GPD2, HK3, PTPRN2, ZFR, ADAMTS9, DACT2, HRK, TMEM92, CSNK2A1, CENPW, CARD9, ST3GAL1, ZSCAN5A, BARHL2, IRF1, CBLB, MYL3,
SMAD2, RAB10, ADGRL1, TCF21, ANPEP, ZRANB2, EPB41L5, MUC4, APOL6, XIRP2, GHITM, SPINK2, ADI1, FMNL3, BTBD3, CACNA1D, ELMOD1, PLXNA4, OPTC, GP9, GRIK3, ANKRD35, TRIM49D2, NRG3, TET3,
CFAP20DC, FOXP4, NDUFS4, TMEM135, TBC1D22A, ZDHHC23, ETFA, THBS2, WNT7B, IMMP2L, SP110, LRP6, IRX1, BFSP2, PLA2G12B, ORM1, CDK9, ADAMTS7, HRG, UTP18, PROK2, SLC9A5, TMTC1, EP300, APLP1,
ATP13A2, TUBA3D, PLEKHN1, ROBO1, CADPS, NDFIP2, MPPED1, IRX4, ATP13A5, ADCY5, ATP23, KCNG4, JPH2, DSCAML1, FAM90A2P, MAFA, NFATC2, BHLHA15, TRIM8, OPCML, SLC39A13, ATP2B1, CPSF2, HADHA, TMEM38A,
RGS6, ZNF536, SNX14, ABCC2, CHST8, WHRN, AKR1C4, MT3, PLD6, PYGO1, GLUL, FANK1, ME3, PTPRO, MYT1, SCO2, USP17L29, UXS1, CALHM6, USP17L28, EGLN3, MTHFS, MC5R, HS3ST1, FKBP4,
CHST5, FAM90A1, ROR1, COX11, UNC13A, TPM1, MN1, DDX10, KIAA0040, SLC46A2, ZNF76, XPO1, SPRY3, CTAGE15, SNTB1, STIL, MGST2, PSKH1, PLEKHG6, RTN4RL1, MBP, XDH, DAP, TBX3, FAM90A15,
CERS3, TMEM132E, OGDHL, RRM2, MBD5, MAD1L1, USP17L6P, SBF2, CD82, AMHR2, TBXAS1, FRMD4A, FAM90A27P, PODXL, XKR6, ACACA, FZD1, ASIP, DPY30, GJB3, ADRA2C, SMYD3, ANO1, BTN2A2, MUC20,
PPP3CC, DLG2, IRS4, SOX14, MYO1D, SLAMF9, PPAT, TBC1D19, CCL4L2, ZSCAN5DP, LAMA1, EEPD1, CRBN, SYNPO, KCNE3, CTAGE6, PTPN5, SALL4, SSH1, ZSCAN5C, H2AC4, RPAP3, USP17L4, ATP6V1D, AOAH,
DBH, CYTH4, CLYBL, SLCO5A1, MED9, PPP1CB, RAF1, PHKG1, GABARAPL3, IRX3, DCUN1D4, SLX4IP, AGTR1, PEBP4, EFCAB8, DDX1, TMEM44, KCNQ2, CTNND1, TRNAU1AP, DLGAP4, TRIM64C, NRXN1, FAM90A19, FAM25A,
CHRNA7, MVK, SNTN, USP17L26, CDH19, ARHGAP20, DIPK1B, CNNM3, ZNF639, JUN, LIMS2, OR1N2, CYP11B1, FCN1, ADAM29, TPPP, INVS, BANF2, ZIC3, CHRNA3, TAGLN3, FOLH1B, CREBBP, CALN1, RAB33B,
TSPAN33, TSPAN32, FAM90A13, RMDN2, PHACTR3, CDKL1, ADNP2, RGS9, FAM110B, COX7B2, PGR, ETS1, QKI, NT5C2, SOX2, COMTD1, KIF4B, TUBA3C, FOXL1, GSTO2, CHFR, CSNK2A3, KCNMA1, TMC1, TBL3,
SV2B, SETD7, FBXL7, FRG1, FN3K, KCNAB2, POM121L12, IQCE, MBL2, LAP3, NAB2, TANK, ANP32D, FGF8, DAD1, CPZ, CFAP74, PTTG1, GTF2I, USP17L15, USP17L12, SYT4, HS6ST1, TBCEL, USP17L11,
ENGASE, PRDM1, SLC45A4, NRTN, ADAM28, AMY2B, GUCA2A, BCL3, GABRP, FRMD3, AGO1, CAND1, LDLRAD4, KCNG2, UTF1, CCDC171, FLRT1, FOLH1, S1PR1, NTNG2, PRSS35, USP17L10, CROCC, LRRK1, PITX1,
REG3G, SP4, ADRA1D, BAIAP2L2, DDIAS, TUBGCP3, SOWAHC, LHPP, NMBR, TOR1AIP1, SMC6, ZFP42, NIBAN2, RGSL1, LRRC18, PROX1, CTSV, GABARAPL1, CCL23, CCKBR, EPHA2, ARHGAP28, PANK4, CNR1, PMF1-BGLAP,
MLLT10, SDC2, SSTR2, NAV2, USP17L3, ATP4A, KCNMB2, CDH5, SIRPD, HSD11B2, MICU3, AQP2, KDM4B, OR2T6, PAX9, IGFBP7, ZPLD1, RCN1, USP17L21, DYRK2, SLC19A1, ADGRB2, MKKS, FOXN3, MYH7B,
IL34, UNC45B, CTDP1, TMEM39B, GASK1B, EGR2, RFLNA, GHR, RASSF2, OTULIN, CNTLN, TOX, PRSS2, TACR3, HCST, DCLK2, USP17L30, USP17L2, TRIM49, LNX2, DLGAP2, ADGRL3, STAT1, HDAC11, FAM90A8,
TCERG1L, NDUFV3, PTPN21, VPS13B, AXIN2, VPS26C, USP17L25, LAT2, FAM90A23, CDC42EP3, CCDC83, ASL, ICA1, CAVIN4, GRIP2, CSNK1G1, EML6, CCDC74A, LMBRD1, TM9SF4, CLDN18, EDARADD, KDM4C, CDC7, RILPL1,
PICALM, SCARA5, PSD3, SARDH, UCHL1, RAMP3, MCTP2, AJAP1, AVPI1, KLRG2, NCAPG, CAPN8, CACNA1B, KIF5B, GCK, DRC7, CCNJ, ZBTB7C, FBXW11, NKIRAS2, FANCD2OS, OTUB1, PHF3, RAB32, GLYAT,
AQP1, USP20, CLIC6, MMP16, SH2D7, SAMD4A, CNTN3, MEF2A, ELFN1, RBM47, SOX1, LHX5, PELI2, TRIM43, KIAA1614, UPF3A, TERT, MAL, RALGAPA2, CFAP161, LBR, OPRK1, GZMH, DLEC1, PLCG2,
CTAGE8, ROR2, JPH3, CSRNP3, SIX1, PTF1A, ZHX3, ATCAY, ZDHHC7, PRSS58, ADRA2A, DEFB107B, GDF10, IL12A, DNAH11, EIF3H, USE1, CEP192, CTAGE4, SI, FAT4, NDUFV2, FAM90A26, PCMTD1, IL6R,
TMEM18, ERG, HKDC1, CD47, TOX2, WDR27, APBA1, GLO1, MAP9, RSRP1, LRRTM1, SNAI2, FBP1, ABHD17C, IQGAP2, LINGO1, SNX33, PXDC1, USP17L17, TPRG1, BANP, CDKN1A, PLXNB2, PSAPL1, LARGE1,
PFKFB3, DEFB107A, SH3PXD2A, REPS1, NUP210L, TMPO, PAX5, SCAI, GSDMC, ECHDC3, RBM22, GFRA1, KIF20B, VIRMA, RNF150, SNTG2, TRIM49D1, ZNF267, LDB3, SMAD7, PCDH10, DKK1, HTR1B, EMB, VDAC3,
MGMT, RALYL, ABHD4, USP17L7, AKR1C2, PRDM16, GPR149, BTBD6, CHRFAM7A, RBM34, KSR2, ADARB2, SDC1, UNC119, VSTM2L, ZMIZ2, MRPL33, ACP3, VEZT, DIPK1A, CCL4L1, CCL4, UBAC1, COL12A1, USP17L18,
FAM90A14, TYROBP, DUSP4, FSCN1, SORCS1, CSF3R, PIK3IP1, AKR1C1, SALL3, PSAT1, GOLGA7B, PRDM2, CBLN2, SHC3, ID2, PPP1R16B, PRMT2, RPN1, PLPP3, IL12RB2, TMEM120A, NEURL1, FAM222A, MRNIP, CLEC4E,
MAP3K12, PNKP, ADCY2, SAXO6, FAT1, SORCS3, SNX29, OAZ1, PCDH7, SORBS2, BMP2K, CFAP44, CSGALNACT1, IRS2, TINAGL1, UST, KIF26A, DDX11, PRSS3P2, RAPGEF1, TRIM51, RHPN2P1, DDX12P, S100B, AOC2,
ABR, ATXN7L1, MTR, ALG10B, BICRA, FAM90A10, PLPPR5, PDE4B, YJU2, CYP51A1, CCDC74B, PGBD5, ERO1B, RNF144A, MRPS11, USP17L1, MTFR1, LZTS1, ARRDC4, DOLK, IGFN1, RALGDS, FAM90A22, TCFL5, ZFP36L2,
WDR4, PRSS1, VASH1, PYGL, RAB31, CAPZB, FAM13C, OTOP1, FBXO44, EIF4E2, MB21D2, WASF3, SLIT2, PADI1, AMER3, MKI67, HOMER2, MFAP5, EEF1A1P5, GRM7, ANKRD55, TMEM38B, MYPN, RGS18, AGPAT3,
PRKAG2, REEP3, NGFR, RBFA, PRAG1, CD180, KPTN, PPP2R2C, KIF26B, SCFD2, CCDC7, RNF149, BTN2A1, SMAD6, CCL17, MRM1, DRD3, PCSK6, SH2D4B, OR52B2, LRRC27, IRF8, ZC3H3, BIRC3, GLYATL3,
NRAS, SIGLEC11, CAMK1D, SGO2, ZNF248, ARFGEF2, TAFA5, ACOXL, CDH13, FAM90A20, ATP5MC3, PROKR2, BLNK, ADCYAP1R1, FANCC, DCN, TRIM62, HHLA1, ZSCAN5B, NOAZFP, FCN2, OXTR, SPSB1, VPREB1, ENPP6,
ZFYVE21, SLC45A3, URI1, SGK1, PARN, DEFB109B, VOPP1, CYBRD1, TBC1D22B, RAB35, GALNT11, USP17L5, COL14A1, ADAMTSL3, SLAMF8, EXOG, ZNF383, RAC2, DAG1, DDX11L8, OR52L2P, SYT6, FCER1G, FGFR2, PRKCQ,
FBXO25, TRIM49C, TRIM64B, ERGIC1, BCDIN3D, USP17L8, TAS2R40, MAPK10, IRX5, SLC35H1, PRSS3, KCNQ3, AVPR1A, CLEC2L, TANC2, PDE4D, TMEM132C
